PD069657
Homo sapiens, Probes & Drugs

Targets (8):
- PADI4 (peptidyl arginine deiminase 4): biochemical pActivity 5.64
- PADI2 (peptidyl arginine deiminase 2): biochemical pActivity 4.15
- PDE4C (phosphodiesterase 4C): biochemical pActivity 5.64
- PDE4B (phosphodiesterase 4B): biochemical pActivity 5.64
- PDE4D (phosphodiesterase 4D): biochemical pActivity 5.64
- PADI3 (peptidyl arginine deiminase 3): biochemical pActivity 4.58
- PADI1 (peptidyl arginine deiminase 1): biochemical pActivity 5.07
- PDE4A (phosphodiesterase 4A): biochemical pActivity 5.64
